Organism: Homo sapiens
Source: Harmonizome dataset GO Biological Process Annotations 2023
Set type: biological process
Association: gene-biological process associations from curated gene annotations
Measurement: association by literature curation

Genes (8):
- NAGK (N-acetylglucosamine kinase)
- NPL (N-acetylneuraminate pyruvate lyase)
- RENBP (renin binding protein)
- HOGA1 (4-hydroxy-2-oxoglutarate aldolase 1)
- GNPDA2 (glucosamine-6-phosphate deaminase 2)
- AMDHD2 (amidohydrolase domain containing 2)
- ALDH1A1 (aldehyde dehydrogenase 1 family member A1)
- GNPDA1 (glucosamine-6-phosphate deaminase 1)

Set: amino sugar catabolic process
The chemical reactions and pathways resulting in the breakdown of any amino sugar, sugars containing an amino group in place of a hydroxyl group. (Gene Ontology, GO_0046348)
Link: http://amigo.geneontology.org/amigo/term/GO_0046348
